Organism: Dictyostelium discoideum
Source: Gene Ontology annotations
Aspect: biological process
Evidence codes: IBA biological aspect of ancestor; IEA electronic annotation

Genes annotated directly (2):
- ccdc94 (hypothetical protein): involved in, IEA
- xab2 (TPR-like helical domain-containing protein): involved in, IBA

GO term: generation of catalytic spliceosome for first transesterification step
Formation of a catalytic spliceosome complex ready to perform the first splicing reaction. This occurs by an ATP-dependent conformational change of the pre-catalytic spliceosome.
Identifier: GO:0000349
Synonyms: formation of catalytic spliceosome for first transesterification step
Parent terms: is a protein-RNA complex assembly; part of spliceosomal conformational changes to generate catalytic conformation
